Organism: Homo sapiens
Source: Gene Ontology annotations
Aspect: biological process
Evidence codes: IDA direct assay

Genes annotated directly (1):
- PARK7 (Parkinsonism associated deglycase): involved in, IDA PMID:28993701

Further genes annotated to more specific terms (3):
GATD1, HAGH, PNKD

GO term: cellular detoxification of methylglyoxal
Any process carried out at the cellular level that reduces or removes the toxicity of methylglyoxal. These may include chemical modification or transport of methylglyoxal away from sensitive areas and to compartments or complexes whose purpose is sequestration of the toxic substance.
Identifier: GO:0140041
Parent terms: is a cellular detoxification of aldehyde; part of cellular response to methylglyoxal
Child terms with annotated genes: methylglyoxal catabolic process (4)
